# resistance to chemicals: decreased (hygromycin)

Organism: Saccharomyces cerevisiae S288C
Source: Saccharomyces Genome Database phenotype annotations

Genes whose perturbation gives this phenotype (16):
- CCT2 (chaperonin-containing T-complex subunit CCT2): reduction of function, classical genetics PMID:16413483
- CNS1 (HSP70/90 family co-chaperone CNS1): conditional, classical genetics, permissive temperature (30°C) PMID:25380751
- CPR7 (peptidylprolyl isomerase CPR7): null, classical genetics PMID:16413483
- DPH2 (2-(3-amino-3-carboxypropyl)histidine synthase): null, classical genetics PMID:30335802
- EFT2 (elongation factor 2): null, classical genetics PMID:30335802
- GIM5 (Gim5p): null, classical genetics PMID:16413483
- HSC82 (Hsp90 family chaperone HSC82): unspecified, classical genetics PMID:25380751
- JJJ3 (Jjj3p): null, classical genetics PMID:30335802
- OCH1 (initiation-specific alpha-1,6-mannosyltransferase): null, classical genetics PMID:20586114
- PAC10 (tubulin-binding prefolding complex subunit PAC10): null, classical genetics PMID:16413483
- SSA1 (Hsp70 family ATPase SSA1): reduction of function, classical genetics PMID:16413483
- SSE1 (adenyl-nucleotide exchange factor SSE1): null, classical genetics PMID:16413483
- SSZ1 (ribosome-associated complex protein SSZ1): null, classical genetics PMID:16413483
- TCP1 (chaperonin-containing T-complex alpha subunit TCP1): reduction of function, classical genetics PMID:16413483
- YDJ1 (type I HSP40 co-chaperone YDJ1): null, classical genetics PMID:16413483
- ZUO1 (zuotin): null, classical genetics PMID:20368619; null, classical genetics PMID:16413483

Parent terms: is a resistance to chemicals: decreased
